ectoderm
Danio rerio, FishEnrichr library Phenotype GeneRIF Predicted zscore

Set type: genes predicted for the term from their co-expression with genes already linked to it

Genes (77):
- apela (apelin receptor early endogenous ligand)
- tbx16 (T-box transcription factor 16)
- ism1 (isthmin 1)
- pard6gb (par-6 family cell polarity regulator gamma b)
- smo (smoothened, frizzled class receptor)
- panx1a (pannexin 1a)
- gpc4 (glypican 4)
- vangl2 (VANGL planar cell polarity protein 2)
- bms1 (BMS1 ribosome biogenesis factor)
- bmp2b (bone morphogenetic protein 2b)
- boc (BOC cell adhesion associated, oncogene regulated)
- cyp26a1 (cytochrome P450 family 26 subfamily A member 1)
- hes3 (hes family bHLH transcription factor 3)
- metap2b (methionyl aminopeptidase 2b)
- cdon (cell adhesion associated, oncogene regulated)
- cdx4 (caudal type homeobox 4)
- lamb1a (laminin subunit beta 1a)
- rac1a (Rac family small GTPase 1a)
- sae1 (SUMO1 activating enzyme subunit 1)
- sfrp1a (secreted frizzled-related protein 1a)
- yap1 (Yes1 associated transcriptional regulator)
- lfng (LFNG O-fucosylpeptide 3-beta-N-acetylglucosaminyltransferase)
- ror2 (receptor tyrosine kinase-like orphan receptor 2)
- pes1 (pescadillo ribosomal biogenesis factor 1)
- ccnd1 (cyclin D1)
- ssrp1a (structure specific recognition protein 1a)
- gspt1l (G1 to S phase transition 1, like)
- ackr3b (atypical chemokine receptor 3b)
- snu13b (SNU13 homolog, small nuclear ribonucleoprotein b (U4/U6.U5))
- crabp2b (cellular retinoic acid binding protein 2, b)
- akap12b (A-kinase anchoring protein 12b)
- gsc (goosecoid)
- fzd7a (frizzled class receptor 7a)
- nucleolin (nucleolin multifunctional protein)
- fgfr1a (fibroblast growth factor receptor 1a)
- tp53 (tumor protein p53)
- amotl2a (angiomotin like 2a)
- wls (Wnt ligand secretion mediator)
- ephb4b (eph receptor B4b)
- efnb2b (ephrin B2b)
- lft1 (lefty1)
- arf1 (ARF GTPase 1)
- foxa3 (forkhead box A3)
- creb3l2 (cAMP responsive element binding protein 3 like 2)
- ryk (receptor like tyrosine kinase)
- cemip2 (cell migration inducing hyaluronidase 2)
- elavl1a (ELAV like RNA binding protein 1a)
- fzd7b (frizzled class receptor 7b)
- znf503 (zinc finger protein 503)
- frem1b (Fras1 related extracellular matrix 1b)
- krt8 (keratin 8)
- net1 (neuroepithelial cell transforming 1)
- smarca4a (SWI/SNF related BAF chromatin remodeling complex subunit ATPase 4a)
- ddx39ab (DExD-box helicase 39Ab)
- fbl (fibrillarin rRNA 2'-O-methyltransferase)
- col18a1a (collagen type XVIII alpha 1 chain a)
- snai1a (snail family zinc finger 1a)
- alcamb (activated leukocyte cell adhesion molecule b)
- ctnna1 (catenin alpha 1)
- gli2a (GLI family zinc finger 2a)
- id1 (inhibitor of DNA binding 1, HLH protein)
- dvl2 (dishevelled segment polarity protein 2)
- etv4 (ETS variant transcription factor 4)
- fgf3 (fibroblast growth factor 3)
- col1a1a (collagen, type I, alpha 1a)
- plod1a (procollagen-lysine, 2-oxoglutarate 5-dioxygenase 1a)
- slc43a1a (solute carrier family 43 member 1a)
- rbmx (RNA binding motif protein X-linked)
- hmcn2 (hemicentin 2)
- ajuba (ajuba LIM protein)
- ybx1 (Y box binding protein 1)
- hdac1 (histone deacetylase 1)
- wnt5b (wingless-type MMTV integration site family, member 5b)
- nog1 (noggin 1)
- dlx3b (distal-less homeobox 3b)
- cers2b (ceramide synthase 2b)
- dld (deltaD)
